mRNA guanylyltransferase activity
Canis lupus familiaris, Gene Ontology annotations

Catalysis of the reaction: GTP + (5')pp-Pur-mRNA = diphosphate + G(5')ppp-Pur-mRNA; G(5')ppp-Pur-mRNA is mRNA containing a guanosine residue linked 5' through three phosphates to the 5' position of the terminal residue.

Identifier: GO:0004484
Synonyms: GTP:mRNA guanylyltransferase activity
Parent terms: is a RNA guanylyltransferase activity
Aspect: molecular function
Evidence codes: IEA electronic annotation

Genes annotated directly (1):
- RNGTT (RNA guanylyltransferase and 5'-phosphatase): enables, IEA
